microRNA: mmu-miR-12200-5p
Species: Mus musculus
Database: DIANA-TarBase v9

Targets supported by HITS-CLIP (3):
H3c10, Zfp217, Ptk7
